# CNS NODE1661

Organism: Homo sapiens
Source: SignatureDB (Staudt laboratory)

Genes (111):
A2M, ABCA8, AKAP12, AMOTL2, ANK3, APOC1, APOD, APOE, ASAP2, CACNG4, CADM1, CAMSAP2, CDO1, CLU, CNN3, COLEC12, COX7A1, CRYAB, CSRP2, CTTN, CX3CL1, CXCL14, DDAH1, DDR1, DKK3, DPYSL3, DST, EFEMP1, EFHD1, EFS, ENTPD3, EPAS1, EPHX1, ERBB3, ETV5, FERMT2, FHL1, FLRT2, FRZB, FXYD1, FXYD6, FZD4, GJA1, GPC1, HSPA12A, HSPB8, HTRA1, ID4, DRC11, ITGA2, JAM2, KAZN, LAPTM4B, LDOC1, LIMCH1, MAOA, MCAM, MPDZ, MTUS1, MUC5AC, MXRA7, MYO10, NBL1, NCKAP1, NDN, NDRG2, NFIB, BEX3, NPAS2, OPCML, PBX1, PHLDB1, PLS3, PLSCR4, PMP22, PODXL, PLPP1, PLPP3, PPP1R3C, PTPRF, PTPRM, RBFOX2, RGS5, RPS6KA2, SAMD4A, SASH1, SDC2, SDC4, SELENOP, SFRP1, SHC2, SORBS1, SOX9, SPARC, SPARCL1, SPRY2, DENND2B, SYNM, TACC2, THBS2, TJP1, TLE2, TMEM47, TSC22D1, TTC23, USP2, VWA1, TCEAL9, ZCCHC24, ZNF423, ZSCAN18
